# Cytogenetically Normal Acute Myeloid Leukemia

Organism: Homo sapiens
Source: Harmonizome dataset DisGeNET Gene-Disease Associations
Set type: disease
Association: gene-disease associations curated from genetic association studies
Measurement: genetic association by data aggregation from genome-wide association and other genetic association studies

Genes (75):
- ABCB1 (ATP binding cassette subfamily B member 1)
- ABCG2 (ATP binding cassette subfamily G member 2 (JR blood group))
- ASXL1 (ASXL transcriptional regulator 1)
- ATN1 (atrophin 1)
- ATP1B1 (ATPase Na+/K+ transporting subunit beta 1)
- BAALC (BAALC binder of MAP3K1 and KLF4)
- BCOR (BCL6 corepressor)
- BDH2 (3-hydroxybutyrate dehydrogenase 2)
- BLNK (B cell linker)
- CBFA2T3 (CBFA2/RUNX1 partner transcriptional co-repressor 3)
- CCR7 (C-C motif chemokine receptor 7)
- CD14 (CD14 molecule)
- CD19 (CD19 molecule)
- CD200 (CD200 molecule)
- CD34 (CD34 molecule)
- CDH1 (cadherin 1)
- CDKN2A (cyclin dependent kinase inhibitor 2A)
- CEBPA (CCAAT enhancer binding protein alpha)
- CIP2A (cellular inhibitor of PP2A)
- CPT1A (carnitine palmitoyltransferase 1A)
- DNMT3A (DNA methyltransferase 3 alpha)
- DNMT3B (DNA methyltransferase 3 beta)
- ELN (elastin)
- ERG (ETS transcription factor ERG)
- FIS1 (fission, mitochondrial 1)
- FLT3 (fms related receptor tyrosine kinase 3)
- FSD1 (fibronectin type III and SPRY domain containing 1)
- FSD1L (fibronectin type III and SPRY domain containing 1 like)
- FUT4 (fucosyltransferase 4)
- GAS6 (growth arrest specific 6)
- GATA2 (GATA binding protein 2)
- GLIS2 (GLIS family zinc finger 2)
- H1-1 (H1.1 linker histone, cluster member)
- HAVCR2 (hepatitis A virus cellular receptor 2)
- HIF1A (hypoxia inducible factor 1 subunit alpha)
- HNRNPK (heterogeneous nuclear ribonucleoprotein K)
- HOPX (HOP homeobox)
- IDH1 (isocitrate dehydrogenase (NADP(+)) 1)
- IDH2 (isocitrate dehydrogenase (NADP(+)) 2)
- IST1 (IST1 factor associated with ESCRT-III)
- ITPR2 (inositol 1,4,5-trisphosphate receptor type 2)
- JAK2 (Janus kinase 2)
- KDM6A (lysine demethylase 6A)
- KIT (KIT proto-oncogene, receptor tyrosine kinase)
- KMT2A (lysine methyltransferase 2A)
- KRAS (KRas proto-oncogene, GTPase)
- LCN2 (lipocalin 2)
- LEF1 (lymphoid enhancer binding factor 1)
- MAPKBP1 (mitogen-activated protein kinase binding protein 1)
- MECOM (MDS1 and EVI1 complex locus)
- MN1 (MN1 proto-oncogene, transcriptional regulator)
- MT-CO2 (mitochondrially encoded cytochrome c oxidase II)
- NCALD (neurocalcin delta)
- NCAM1 (neural cell adhesion molecule 1)
- NKD1 (NKD inhibitor of Wnt signaling pathway 1)
- NME1 (NME/NM23 nucleoside diphosphate kinase 1)
- NME2 (NME/NM23 nucleoside diphosphate kinase 2)
- NPM1 (nucleophosmin 1)
- NRAS (NRAS proto-oncogene, GTPase)
- NUP98 (nucleoporin 98 and 96 precursor)
- PARP1 (poly(ADP-ribose) polymerase 1)
- PBX3 (PBX homeobox 3)
- PDCD7 (programmed cell death 7)
- PDE7B (phosphodiesterase 7B)
- PHF23 (PHD finger protein 23)
- PTPA (protein phosphatase 2 phosphatase activator)
- RNF217 (ring finger protein 217)
- RUNX1 (RUNX family transcription factor 1)
- SET (SET nuclear proto-oncogene)
- STAB1 (stabilin 1)
- TET1 (tet methylcytosine dioxygenase 1)
- TET2 (tet methylcytosine dioxygenase 2)
- TIGAR (TP53 induced glycolysis regulatory phosphatase)
- TP53 (tumor protein p53)
- WT1 (WT1 transcription factor)

Link: https://www.disgenet.org/browser/0/1/0/C3839868
